HOXB3 (homeobox B3)
Homo sapiens, ChEA3 tissue library, heart

Content: genes co-expressed with the factor in samples of this tissue

Co-expressed genes (300):
MST1L, HOXB2, PTPRQ, HOXB6, DNAH14, TRPV6, PAX8, MRPS6, SEMA4G, RBM4B, TRIM17, SLC37A4, ZFTA, CNTN4, CLEC18C, YAP1, HOXD3, IFT70B, CLUHP3, HOXA3, CACFD1, HAO2, FAM86B1, CDH9, ZNF154,
ZKSCAN7, CFAP91, ANKEF1, KCNN2, BCRP3, ATXN7L3B, HOXA9, SSPOP, RAB40A, KAZN, FOXD2, SLITRK5, ZNF232, ORAI3, L3MBTL1, TRABD2B, SCIN, ZC3H12B, LRRC37BP1, HYDIN, SAMD5, HAUS5, CFAP44, NBPF1, NBPF3,
SORD, KHDRBS2, SELENON, DONSON, CTD-2116N17.1, CRISPLD1, ODF2, ZNRF2P2, CDH12, TRHDE, LRRC74BNL, TMEM260, UGT2A3, NKD1, TMEM26, CCDC33, HNRNPU, ARMH4, PHKG2, IPO5P1, SMIM10L2B, NBPF11, KLRA1P, FTCD, DDC,
ZNF518A, AP000347.2, MAPKBP1, GPR162, ZDHHC4, GFOD3P, STRIP1, ZNF816, MLLT11, TBC1D26, CDK2, SLC35F4, ALKBH6, AC010980.2, ADH6, COLEC10, KDM4D, AC011043.2, AC011841.1, FAM86B3P, CUBN, ZNF629, EIF4E2, ZBTB45, FAM86C1P,
MYB, EXO5, ERVK3-1, ENPP7P1, WWOX, IQCH, HOXA6, TEN1-CDK3, PCBP2, TRPM5, ZNF286B, EIF4ENIF1, BRD3OS, BEST4, UGT2B7, IQUB, IQANK1, ZDHHC8BP, HNRNPA1L2, ZNF174, KCTD14, PIK3C2G, APOBEC3F, METTL17, RP11-834C11.7,
SYT16, CROCCP2, TMEM102, KDM8, SLC12A5, C1QTNF3-AMACR, USP10, ZNF322, RP11-15H20.8, TCTN2, GPN1, NBPF12, CDH16, RP11-345P4.6, HSPA14, DCP1A, NBPF15, ADRB3, DNAAF4, SORD2P, SLX4, MAZ, MLEC, GLYCTK, MAL2,
CSNK2A1, PARG, BAGE2, PCGF3, ZCCHC18, STXBP4, CDC14A, FGF11, SLX1B, PRKAB1, ST7, FAM231D, SUZ12P1, ARMH1, FAM187A, BPHL, STPG4, OGFOD2, DET1, CSNK1G1, ZC3H10, PRIM2, ABCC6P1, RP13-726E6.2, ZNF512,
SYNE4, HOXA4, CHMP1B2P, DHX57, RP11-496H1.1, NUMA1, PDXDC1, MYG1, BLNK, ERMAP, DOC2GP, APOBEC3B, GTF2IP20, MACC1, ACMSD, MRPS31P5, INCA1, IFT70A, RP1-274L7.4, MED27, FAM86EP, NBDY, CYSRT1, ZNF729, ALG10,
ACBD6, DGCR5, HOXB7, MYADM, SLC50A1, ZNF718, AGAP4, SLC30A5, NOL4L, FXYD2, RP11-1277A3.2, ZSCAN32, AP000347.4, ALX3, CENPBD1P, CHRM1, GRM3, ALG1L2, RCN1P2, TMEM128, EEF2KMT, MAGI2, ATP2C2, RP11-113C12.4, FABP7,
UBE2L3, NAA60, TMEM191B, SAXO2, CCDC148, RIPK4, UBXN8, GNG2, TUBA1B, BRI3BP, RPP38, EBPL, AQP2, ZNF337, BMS1, NFATC3, CASP8AP2, FAM86HP, RIOX1, DNAAF19, POLR1H, OVCA2, PTPRVP, PDPK2P, SMIM10L2A,
MRPS31P4, PNOC, RHEX, SUV39H1, AC213203.1, CFAP20, ARHGEF38, OIP5, OBI1, OR7E12P, ARMCX4, CHRNA5, GFER, ERLEC1P1, TMEM254, CTC-281F24.5, RP11-307N16.6, KRTAP5-11, Z97634.3, OR7E13P, ATP13A4, PDPR, TTC36, PAX9, C14orf93,
C3orf80, JRK, ZNF761, GALNT11, C20orf204, ENO4, CIBAR1, PRRT3, SNCAIP, API5, KIF27, UNC119B, RP11-551L14.8, FER1L5, VPS11, RP11-303G3.6, ABCC6, CFAP47, OR2A9P, ACKR5, ZNF137P, PGCKA1, RP11-123K3.4, DPYS, CENPN
